negative regulation of adenylate cyclase-activating adrenergic receptor signaling pathway
Macaca mulatta, Gene Ontology annotations

Any process that stops, prevents, or reduces the frequency, rate or extent of an adenylate cyclase-activating adrenergic receptor protein signaling pathway activity. An adrenergic receptor signaling pathway is the series of molecular signals generated as a consequence of an adrenergic receptor binding to one of its physiological ligands.

Identifier: GO:0071878
Synonyms: negative regulation of adrenergic receptor signaling pathway; negative regulation of adrenergic receptor signalling pathway
Parent terms: is a negative regulation of adenylate cyclase-activating G protein-coupled receptor signaling pathway
Regulates: negatively regulates adenylate cyclase-activating adrenergic receptor signaling pathway
Aspect: biological process
Evidence codes: IBA biological aspect of ancestor; IEA electronic annotation

Genes annotated directly (2):
- ATP2B4 (ATPase plasma membrane Ca2+ transporting 4): involved in, IEA
- CRTC3 (CREB regulated transcription coactivator 3): involved in, IBA
